toxoplasmosis pathway
Homo sapiens, Rat Genome Database Pathway Ontology annotations

Toxoplasma gondii, whose hosts include various warm-blooded species including humans, is the causative agent of toxoplasmosis. The infection interferes with a number of host pathways; in its most severe manifestations it can be fatal.

Identifier: PW:0001052
Synonyms: Toxoplasma gondii infection pathway
Parent terms: is a infectious disease pathway
Evidence codes: IEA electronic annotation

Genes annotated directly: IEA from KEGG (132):
AKT1, AKT2, AKT3, ALOX5, BAD, BCL2, BCL2L1, BIRC2, BIRC3, CASP3, CASP8, CASP9, CCR5, CD40, CD40LG, CHUK, CIITA, CYCS, GNAI1, GNAI2, GNAI3, GNAO1, HLA-DMA, HLA-DMB, HLA-DOA,
HLA-DOB, HLA-DPA1, HLA-DPB1, HLA-DQA1, HLA-DQA2, HLA-DQB1, HLA-DRA, HLA-DRB1, HLA-DRB3, HLA-DRB4, HLA-DRB5, HSPA1A, HSPA1B, HSPA1L, HSPA2, HSPA6, HSPA8, IFNG, IFNGR1, IFNGR2, IKBKB, IKBKG, IL10, IL10RA, IL10RB,
IL12A, IL12B, IRAK1, IRAK4, IRGM, ITGA6, ITGB1, JAK1, JAK2, JMJD7-PLA2G4B, LAMA1, LAMA2, LAMA3, LAMA4, LAMA5, LAMB1, LAMB2, LAMB3, LAMB4, LAMC1, LAMC2, LAMC3, LDLR, LY96, MAP2K3,
MAP2K6, MAP3K7, MAPK1, MAPK10, MAPK11, MAPK12, MAPK13, MAPK14, MAPK3, MAPK8, MAPK9, MYD88, NFKB1, NFKBIA, NFKBIB, NOS2, PDK1, PIK3CA, PIK3CB, PIK3CD, PIK3CG, PIK3R1, PIK3R2, PIK3R3, PIK3R5,
PLA2G10, PLA2G12A, PLA2G12B, PLA2G1B, PLA2G2A, PLA2G2C, PLA2G2D, PLA2G2E, PLA2G2F, PLA2G3, PLA2G4A, PLA2G4B, PLA2G4E, PLA2G5, PLA2G6, PPIF, RELA, SOCS1, STAT1, STAT3, TAB1, TAB2, TGFB1, TGFB2, TGFB3,
TLR2, TLR4, TNF, TNFRSF1A, TRAF6, TYK2, XIAP
